GO term: NMDA selective glutamate receptor signaling pathway
Species: Homo sapiens
Database: Gene Ontology annotations
Description: The series of molecular signals initiated by glutamate binding to an NMDA-selective glutamate receptor on the surface of the target cell, followed by the movement of ions through a channel in the receptor complex, and ending with the regulation of a downstream cellular process, e.g. transcription.
Identifier: GO:0098989
Parent terms: is a ionotropic glutamate receptor signaling pathway
Aspect: biological process
Evidence codes: IEA electronic annotation; ISS sequence or structural similarity; TAS traceable author statement

Genes annotated directly (7):
- APP (amyloid beta precursor protein): involved in, TAS (occurs in cerebral cortex neuron) PMID:17360908
- CAPN1 (calpain 1): acts upstream of, TAS (has input GRIN2B; occurs in hippocampal neuron) PMID:17526495
- DLG4 (discs large MAGUK scaffold protein 4): involved in, ISS
- MEF2C (myocyte enhancer factor 2C): acts upstream of negative effect, ISS
- NLGN1 (neuroligin 1): involved in, ISS (occurs in hippocampal formation); ISS
- NRXN1 (neurexin 1): acts upstream of, ISS
- RASD1 (ras related dexamethasone induced 1): involved in, IEA
